# meiotic attachment of telomere to nuclear envelope

Organism: Mus musculus
Source: Gene Ontology annotations
Aspect: biological process
Evidence codes: IBA biological aspect of ancestor; IDA direct assay; IEA electronic annotation; IGI genetic interaction; IMP mutant phenotype; TAS traceable author statement

The meiotic cell cycle process in which physical connections are formed between telomeric heterochromatin and the nuclear envelope, facilitating bouquet formation.

Genes annotated directly (7):
- Fbxo47 (F-box protein 47): involved in, IMP PMID:31724724
- Majin (membrane anchored junction protein): acts upstream of or within, IGI with Terb2 PMID:30718482 | involved in, IMP PMID:26548954; IBA
- Rad21l (RAD21-like (S. pombe)): acts upstream of or within, IMP (occurs in spermatocyte) PMID:21743440
- Spdya (speedy/RINGO cell cycle regulator family, member A): acts upstream of or within, IDA (occurs in spermatocyte) PMID:28031483; IMP (occurs in spermatocyte) PMID:28031483
- Sun1 (Sad1 and UNC84 domain containing 1): acts upstream of or within, IMP (occurs in spermatocyte) PMID:30718482 | involved in, IMP PMID:24586178
- Terb1 (telomere repeat binding bouquet formation protein 1): acts upstream of or within, IGI with Terb2 PMID:30718482 | involved in, IMP PMID:24413433; TAS PMID:24885367; IMP PMID:26548954; IEA; 1 more
- Terb2 (telomere repeat binding bouquet formation protein 2): acts upstream of or within, IGI with Majin PMID:30718482; IGI with Terb1 PMID:30718482; IMP PMID:30718482 | involved in, IMP PMID:26548954; IBA

Identifier: GO:0070197
Parent terms: is a chromosome attachment to the nuclear envelope; is a meiotic cell cycle process; part of meiotic telomere tethering at nuclear periphery
